Gene set: EBNA2 21746931 ChIP-Seq IB4-LCL Human
Species: Homo sapiens
Database: Enrichr library ChEA 2022
Study: PMID:21746931
Set type: target genes near binding peaks of a transcription factor in ChIP experiments
Resource: https://maayanlab.cloud/chea3/

Genes (1137):
AAGAB, AAK1, AARS2, ABCB1, ABCB9, ABCD4, ABHD11, ABL1, ACP1, ACRBP, ACSS2, ACTA2, ACTBL2, ACTR1A, ADAMTS12, ADAMTS7, ADCY6, ADO, ADRB3, AEN, AGPAT5, AJUBA, AK2, AKAP5, AKT2,
ALDH7A1, ALDH9A1, AMZ1, ANAPC5, ANGPTL6, ANKLE1, ANKRD13B, ANKRD24, ANKRD35, ANKRD46, ANO9, ANP32D, ANXA7, AP1M1, AP2A1, APBA3, APC2, APCDD1, APEX1, AQP10, ARAP3, ARCN1, ARF6, ARFIP1, ARFRP1,
ARIH2, ARSJ, ART4, ASB18, ASGR1, ASGR2, ASPG, ASPRV1, ASTL, ATG14, ATP13A3, ATP1A1, ATP1A3, ATP8B4, ATRIP, ATXN1L, ATXN3, AUTS2, AWAT2, AXDND1, B3GNT2, B3GNT3, B3GNT7, BABAM1, BACE1,
BCAR3, BCAS2, BCKDK, BCL3, BCLAF1, BEST2, BHLHE23, BHLHE40, BLCAP, BLK, BLM, BMP1, BPGM, BPI, BPIFA1, BRAF, BRD4, BRK1, BTBD2, BTBD6, C1QTNF3, C2CD2, C2CD2L, C2CD3, C3,
CA11, CA7, CACNG5, CALCB, CALHM1, CALHM3, CALM2, CALY, CAMK1, CAMK1G, CAPN1, CAPNS2, CAPSL, CARD11, CARD9, CARHSP1, CATSPER1, CATSPER4, CATSPERB, CBFB, CCAR1, CCDC107, CCDC120, CCDC166, CCDC40,
CCDC51, CCDC85B, CCDC86, CD177, CD209, CD274, CD300E, CD44, CD48, CD58, CD70, CD82, CDCA4, CDH23, CDH24, CDH5, CDKL4, CDR2L, CEACAM18, CEACAM6, CEBPZ, CELA2B, CEP104, CEP85, CERS1,
CFHR4, CFLAR, CFP, CHP2, CHST3, CHTF8, CIB4, CIMAP1A, CIMIP2A, CLASP1, CLDN20, CLDN6, CLEC4E, CLIP2, CLOCK, CLPS, CLTB, CLVS1, CMTM2, CNIH3, CNKSR2, CNN2, CNOT12, CNRIP1, CNTN2,
COL16A1, COL20A1, COL28A1, COPS7A, COQ6, CORO7, COX16, COX19, CPNE6, CREG2, CRIP1, CRY1, CSAG2, CSAG3, CSE1L, CSPG4, CST6, CST9L, CTDNEP1, CTNNAL1, CXXC5, CYGB, CYP2W1, CYP3A43, CYTH3,
DBNDD2, DCAKD, DCD, DCST1, DCST2, DCTN1, DCTN4, DDOST, DDX27, DDX50, DDX56, DEFB116, DEK, DENND1C, DEPDC4, DFFB, DIP2C, DISP1, DMTF1, DNAAF1, DNAJB6, DNAJB8, DNASE1L1, DND1, DNMT1,
DNTTIP1, DOCK2, DOCK8, DOLPP1, DPEP3, DPF2, DPH1, DPH3, DRC11, DSCC1, DSN1, DUSP11, DUSP16, DUSP22, DUSP5, E2F2, EAF1, EBF4, ECD, ECSCR, EDC3, EDF1, EEF2K, EEPD1, EFCAB3,
EFHD1, EFNA3, EFS, EHBP1L1, EHD1, EIF1B, EIF2AK3, EIF2B1, EIF3A, EIF3G, ELOVL5, EML3, EN2, ENTPD6, EPG5, ERAS, ERC2, ERG, ERI2, ETHE1, ETV4, ETV6, EXOC6B, EXOSC2, EXT1,
EXTL2, F12, F13B, FABP3, FAM110D, FAM114A2, FAM120B, FAM149B1, FAM161B, FAM163A, FAM163B, FAM184B, FAM3B, FAM53A, FARP1, FAS, FASTKD3, FASTKD5, FBN3, FBXO34, FBXO45, FBXW9, FCAR, FCER1A, FEM1A,
FEM1B, FERMT2, FERMT3, FEV, FEZ1, FGF12, FGFRL1, FIBP, FIGNL2, FKBP10, FLNB, FLYWCH1, FNDC5, FOXF1, FOXN1, FOXP4, FUCA1, FUT2, FUZ, FYN, FZD2, G0S2, GABPB1, GAGE12C, GAGE12D,
GAGE12E, GAGE12G, GAGE12I, GAGE6, GAPDH, GATAD2A, GBA2, GDF1, GET4, GFI1B, GFM1, GGCX, GIGYF1, GIMAP1, GIT1, GLIPR1L2, GLYATL1, GLYCTK, GM2A, GMNN, GNA13, GNA15, GNB1, GNB3, GNLY,
GOLGA6B, GP5, GPAA1, GPI, GPKOW, GPM6B, GPR146, GPR155, GPR162, GPR19, GPR21, GPR34, GPR45, GPRIN1, GRAPL, GRID1, GRIN2D, GRIP2, GRK5, GRK6, GRM4, GRPEL2, GRTP1, GRWD1, GSS,
GSTM1, GTF2H3, GTF3A, GUCA1A, GUK1, HABP2, HARS2, HAUS1, HAUS8, HBA1, HBA2, HDAC6, HDHD2, HEATR5B, HEATR6, HELQ, HERC4, HERPUD2, HHEX, HIBADH, HIGD1B, HIPK4, HIRIP3, HIVEP2, HIVEP3,
HM13, HOMEZ, HOXA3, HOXB8, HOXC13, HOXC4, HOXC5, HOXC6, HOXC9, HPCAL4, HPSE, HRNR, HSDL1, HSPA2, HTR2B, HTR3B, IAH1, ICAM1, ICAM4, ICAM5, IDI2, IFI16, IFIT3, IFITM3, IFITM5,
IFNA2, IFNAR2, IFT20, IFT43, IGF1, IGLON5, IGSF22, IL12RB1, IL13, IL17B, IL18, IL2RG, IL32, IL4R, ILK, ING4, INO80, INO80E, INPP5B, INSIG1, IQCH, IQGAP2, IRAK2, IRF6, ISG20,
ISL2, ISOC2, ITGAM, ITIH4, ITPRIPL1, ITPRIPL2, IZUMO4, JOSD2, JUN, KALRN, KAT5, KCNA3, KCNC4, KCNK15, KCNK17, KCNN1, KCNN3, KCNQ2, KCNT1, KCNV2, KCP, KCTD16, KDELR1, KIAA2013, KIF26A,
KLF10, KLF3, KLHDC8A, KLHL20, KLHL23, KLHL36, KLHL5, KLRC2, KNDC1, KPNA6, KPRP, KREMEN2, KRT12, KRT17, KRT222, KRT23, KRT6C, KRT74, L2HGDH, L3MBTL1, LAIR2, LAMC1, LANCL3, LCE1A, LCE2C,
LCE6A, LCN1, LCN2, LCN9, LCT, LDB1, LELP1, LENEP, LENG1, LENG8, LEP, LETM2, LHX1, LILRA1, LILRA2, LILRB2, LILRB5, LIPJ, LIPK, LITAF, LOXHD1, LPCAT2, LPCAT4, LPIN1, LRFN4,
LRP6, LRRC15, LRRC37A3, LRRC43, LRRC55, LSP1, LTBP2, LY75, LY86, LYPD1, LYPD2, LYPLA2, LYZL2, MAGOHB, MAMSTR, MAN2B1, MANBA, MAP1S, MAP2K5, MAP3K11, MAP3K5, MAP7D2, MAPK14, MAPK8IP1, MARS2,
MAT2A, MATK, MATN3, MAU2, MBD3L2, MBTPS1, MCOLN3, MCPH1, MDFI, MECP2, MED12L, MED25, MED6, METTL6, MFAP3, MFN2, MFSD6, MFSD6L, MILR1, MLF1, MLLT10, MMEL1, MMP25, MMRN2, MNAT1,
MRAS, MRGPRF, MRPL43, MRPL46, MRPL54, MRPL9, MRPS11, MRPS18C, MS4A10, MTA1, MTAP, MTHFD1, MTRR, MTUS1, MUC1, MUC5B, MUSK, MX2, MXD3, MYBPC3, MYCBP, MYD88, MYH11, MYH14, MYH6,
MYH7, MYH7B, MYL12A, MYLK2, MYLK3, MYO7A, MYO9B, MYOM2, MYSM1, NAA15, NANOS3, NAV1, NAV2, NBPF6, NDUFA3, NDUFC1, NDUFS8, NF1, NFASC, NFS1, NFU1, NIF3L1, NKD2, NKPD1, NMT1,
NONO, NOP2, NOP56, NOSIP, NOTCH1, NPC1L1, NRARP, NTN3, NTPCR, NTSR2, NUB1, NUBP1, NUCB1, NUDT17, NUP98, NYX, OAZ1, OAZ3, OCIAD2, OGDH, OGT, OMA1, OR10G2, OR13C5, OR1F1,
OR2B2, OR2V2, OR2Y1, OR4C6, OR4L1, OR4N5, OR52B6, OR5B3, OR5M9, OR6C65, OR6C75, OR6K2, OR7D2, OR8A1, OR8G1, ORAI2, ORC2, ORMDL3, OSBPL8, OSCAR, OSGEP, OTOL1, OTUB1, OXNAD1, P2RX5,
P2RY11, P4HTM, PADI2, PAEP, PAQR7, PARP1, PATE3, PCDHGC5, PCGF3, PCNA, PCYT1A, PDCD1LG2, PDE4C, PDE6C, PDLIM3, PDLIM4, PELI1, PEX14, PF4, PFKM, PGAP2, PGLYRP1, PGLYRP3, PGM5, PGPEP1,
PHACTR2, PHLDB1, PIAS1, PIGM, PIGS, PIK3C2B, PIK3R2, PITHD1, PITPNM2, PKD1L1, PKN1, PLCD1, PLEKHD1, PLEKHG4, PLEKHM3, PLG, PLSCR3, PLXND1, PMM2, PMP2, PMVK, PNKP, PNPLA1, PNPLA6, POLA2,
POLD1, POLE3, POLR3C, POLR3D, POMP, POTED, PPAN, PPARGC1B, PPIL3, PPM1N, PPME1, PPP1R12C, PPP1R14B, PPP1R2, PPP1R3E, PPP3R1, PPP4C, PRDM12, PRDX1, PRDX3, PRKACG, PRLH, PRM2, PRMT1, PRMT7,
PROC, PRPF8, PRPSAP1, PRRC2C, PRRG2, PRRX1, PRSS1, PRSS16, PRSS53, PRSS57, PRTN3, PSMA3, PSMC4, PSME4, PSMF1, PSPN, PTCH1, PTGER1, PTK6, PTN, PXN, PYHIN1, QRICH1, QRSL1, QSOX2,
RAB1B, RAB3A, RAB40C, RAD52, RASA1, RASGRF1, RASSF10, RBBP7, RBM17, RBM45, RCBTB1, RCSD1, RDH12, RECQL5, REPS2, REXO1, RFESD, RFX2, RFX7, RGL3, RGP1, RGPD4, RGS14, RGS8, RHBDL1,
RHOT1, RIN2, RIPK4, RNASEH2A, RNASEH2B, RNF113B, RNF115, RNF121, RNF175, RNF220, RNF32, RNF4, RNF41, RNGTT, ROM1, ROMO1, RORC, RP9, RPGR, RPL23A, RPL35A, RPL37, RPL6, RPL7L1, RPP14,
RPP38, RPS25, RPS7, RRAD, RRAGD, RRP1, RRP15, RRP8, RSPH4A, RSPRY1, RTN2, RTN4IP1, RTN4RL1, RUSC1, RXFP2, S100A10, S100A6, S100A7, S100A8, S100P, S1PR5, SAA1, SACK1G, SALL2, SAP30BP,
SAT2, SCAF4, SCG2, SCGB1D4, SCLT1, SCML4, SCN2A, SCYL2, SDHD, SEMA3B, SEMA5B, SENP1, SERINC2, SERINC5, SERPINA6, SERPINB1, SERTAD1, SET, SGCG, SH3GLB2, SH3YL1, SHC2, SHCBP1L, SHD, SHKBP1,
SHROOM3, SIGMAR1, SIRPB1, SIRT6, SIT1, SIX2, SIX4, SIX6, SLAMF8, SLC11A1, SLC12A9, SLC16A10, SLC17A7, SLC17A9, SLC19A3, SLC22A4, SLC25A22, SLC25A38, SLC25A41, SLC26A9, SLC29A2, SLC2A10, SLC30A3, SLC30A7, SLC30A8,
SLC35C1, SLC35F4, SLC41A3, SLC45A3, SLC5A6, SLC5A7, SLC6A6, SLC75A1, SLC7A5, SLC7A6OS, SLC9A3, SMAD5, SMAD7, SMARCA2, SMARCE1, SMTNL1, SMTNL2, SMU1, SNAP23, SNAPC4, SND1, SNRPD1, SNRPE, SNX27, SOHLH1,
SPAG4, SPC24, SPEN, SPIN2A, SPRR2B, SRMS, SRPX, SRRM4, SSC5D, ST3GAL1, ST3GAL2, ST3GAL5, STAM2, STARD3, STC1, STK11, STK32C, STMN1, STOML2, SUFU, SUGP1, SULT6B1, SUMF1, SUV39H2, SVOP,
SYNGR2, SYNGR3, SYNJ2BP, SYNPO, SYNRG, SYT12, SYVN1, TAAR9, TACSTD2, TAF15, TAF1A, TAGAP, TAOK2, TARM1, TAS2R46, TAX1BP3, TBC1D16, TBC1D23, TBC1D3B, TBC1D5, TBX10, TBX6, TCHH, TCIRG1, TCP11,
TEAD1, TECR, TGFB2, TGFB3, THAP3, THRAP3, THTPA, TIAM2, TIGD4, TIMM13, TIMM8B, TIPRL, TLR2, TLR7, TM2D1, TM6SF2, TMCC3, TMED4, TMED6, TMEM108, TMEM132A, TMEM141, TMEM150A, TMEM151A, TMEM163,
TMEM170B, TMEM174, TMEM186, TMEM192, TMEM212, TMEM219, TMEM229B, TMEM41A, TMEM54, TMEM81, TMEM9, TNFAIP1, TNFAIP3, TNFRSF10A, TNFRSF14, TNFRSF17, TNFRSF18, TNFRSF1A, TNFSF14, TNFSF9, TNIP2, TNP2, TOM1L2, TOP2A, TOX2,
TP53TG5, TP73, TPX2, TRAPPC4, TRIB1, TRIB3, TRIM4, TRIM47, TRIM54, TRIM65, TRIM8, TSNAX, TSPAN14, TSPAN16, TTC9B, TTPA, TUBB4A, TUBG1, TULP2, TUSC2, TXNDC15, TYSND1, UBAP2L, UBE2E1, UBE4A,
UBLCP1, UBOX5, UQCR11, USHBP1, USP49, VAMP2, VAMP4, VAMP5, VAV2, VENTX, VHL, VIL1, VPS18, VPS25, VRTN, WASF2, WBP2, WDFY2, WDR33, WDR53, WDR54, WDR83, WDR83OS, WEE1, WFDC1,
WFDC3, WFIKKN1, XAB2, XKR8, XRCC1, YIF1A, YIPF5, YJEFN3, YPEL3, YPEL4, ZBTB10, ZBTB40, ZBTB41, ZC3H4, ZCCHC3, ZDHHC19, ZDHHC23, ZGPAT, ZKSCAN1, ZMAT2, ZNF157, ZNF195, ZNF197, ZNF205, ZNF224,
ZNF225, ZNF227, ZNF292, ZNF322, ZNF347, ZNF366, ZNF385A, ZNF391, ZNF436, ZNF444, ZNF48, ZNF517, ZNF525, ZNF546, ZNF57, ZNF575, ZNF579, ZNF625, ZNF654, ZNF683, ZNF695, ZNF706, ZNF732, ZNF738, ZNF747,
ZNF764, ZNF775, ZNF780B, ZNF786, ZNF835, ZNF93, ZNHIT2, ZP2, ZPBP2, ZSCAN10, ZSCAN21, ZSCAN23
